2-(2-Pyridyl)benzimidazole TTD 00000504
Homo sapiens, Enrichr library DSigDB

Set type: genes related to a drug: targets, kinase assay hits, perturbation signatures and literature links
Resource: http://tanlab.ucdenver.edu/DSigDB/DSigDBv1.0/

Genes (17):
ARNT, CASP3, GNAO1, METAP2, NPC1, RAB9A, RGS4, RGS7, RGS8, SENP6, SENP7, SENP8, SMN1, SMN2, STAT1, TACC3, TDP1
